# KYNU

Organism: Homo sapiens
Source: miEAA, NPInter mature

microRNAs (5):
- hsa-miR-134-5p
- hsa-miR-3118
- hsa-miR-382-5p
- hsa-miR-409-5p
- hsa-miR-758-3p
